Organism: Drosophila melanogaster
Source: FlyBase phenotype annotations (phenotypic class, or the anatomical structure affected)

Genes whose perturbation gives this phenotype (18):
- Atpalpha (Na pump alpha subunit): Atpα<CJ12> PMID:19455355
- Chchd2 (Coiled-coil-helix-coiled-coil-helix domain containing 2): Chchd2<null> (adult stage, progressive) PMID:28589937; Chchd2<8-8> PMID:31907391
- Cisd2 (CDGSH iron sulfur domain 2): Cisd<G6528> (adult stage) PMID:32444642; Cisd<2-1> (adult stage) PMID:32444642
- clu (clueless): clu<d08713> PMID:19638420
- CPT2 (Carnitine palmitoyltransferase 2): Cpt2<δ3> PMID:25588812
- dsx (doublesex): dsx<unspecified> (male limited) PMID:24183665
- fbl (fumble): fbl<1> (progressive) PMID:20351285
- mt:ATPase6 (mitochondrial ATPase subunit 6): mt:ATPase6<1> PMID:16421301
- mt:CoI (mitochondrial Cytochrome c oxidase subunit I): mt:CoI<R301S> PMID:18653897
- park (parkin): park<25> PMID:23498974; park<25> PMID:33085661; park<25> PMID:32060339; 4 more
- Pink1 (PTEN-induced putative kinase 1): Pink1<B9> (adult stage) PMID:34244144; Pink1<B9> PMID:32060339; Pink1<B9> PMID:24652937; 7 more
- Rab32 (Rab32): Rab32<ltd-1> (adult stage) PMID:32444642
- SdhB (Succinate dehydrogenase, subunit B (iron-sulfur)): SdhB<EY12081> PMID:17056719
- sesB (stress-sensitive B): sesB<1> PMID:16421301
- srl (spargel): srl<KG08646> (adult stage) PMID:28407521
- up (upheld): up<2> PMID:410901; up<101> PMID:121656; up<1> PMID:410901
- Vps24 (Vacuolar protein sorting 24): Vps24<1> (adult stage) PMID:33956855
- whd (withered): whd<EY20655> PMID:25588812

Further genes annotated to more specific terms (111):
- Act88F (Actin 88F)
- Actn (alpha actinin)
- Amph (Amphiphysin)
- amx (almondex)
- ap (apterous)
- ben (bendless)
- br (broad)
- Brkd
- bru1 (bruno 1)
- cac (cacophony)
- CanB2 (Calcineurin B2)
- Cf2 (Chorion factor 2)
- ChAT (Choline acetyltransferase)
- cher (cheerio)
- comt (comatose)
- cv (crossveinless)
- DAAM (Dishevelled Associated Activator of Morphogenesis)
- dao (down and out)
- Dg (Dystroglycan)
- dpp (decapentaplegic)
- drpr (draper)
- Dys (Dystrophin)
- ebd1 (earthbound 1)
- ebd2 (earthbound 2)
- ewg (erect wing)
- Fhos (Formin homology 2 domain containing)
- fldA (flight defective A at 46C)
- fliI (flightless I)
- fln (flightin)
- Flutter (Flutter)
- flw (flapwing)
- HDAC6 (Histone deacetylase 6)
- hpo (hippo)
- ifm(2)RS1
- ifm(2)RS10
- ifm(2)RS11
- ifm(2)RS12
- ifm(2)RS13
- ifm(2)RS14
- ifm(2)RS2
- ifm(2)RS3
- ifm(2)RS4
- ifm(2)RS5
- ifm(2)RS6
- ifm(2)RS9
- ifm(2)RU3
- ifm(2)RU4
- ifm(2)RU486
- ifm(2)RU5
- ifm(2)RU536
- ifm(2)RU6
- ifm(2)RU664
- ifm(2)RU7
- ifm(2)RU8
- Lsd-1 (Lipid storage droplet-1)
- Lsd-2 (Lipid storage droplet-2)
- Mef2 (Myocyte enhancer factor 2)
- Mhc (Myosin heavy chain)
- mib2 (mind bomb 2)
- mir-34 (mir-34 stem loop)
- mir-980 (mir-980 stem loop)
- Mp (Multiplexin)
- Mul1 (Mitochondrial E3 ubiquitin protein ligase 1)
- myd (mayday)
- mys (myospheroid)
- N (Notch)
- nAChRalpha6 (nicotinic Acetylcholine Receptor alpha6)
- Ndg (Nidogen)
- Obsc (Obscurin)
- Opa1 (Optic atrophy 1)
- para (paralytic)
- pigs (pickled eggs)
- Pkcdelta (Protein kinase C delta)
- porin (porin)
- ref(2)P (refractory to sigma P)
- rho-7 (rhomboid-7)
- rumi (rumi)
- Scgdelta (Sarcoglycan delta)
- sd (scalloped)
- sei (seizure)
- SERCA (Sarco/endoplasmic reticulum Ca(2+)-ATPase)
- sgll (sugarlethal)
- shakB (shaking B)
- Sirt1 (Sirtuin 1)
- slo (slowpoke)
- sls (sallimus)
- Smn (survival motor neuron)
- Sod1 (Superoxide dismutase 1)
- Spg7 (Paraplegin)
- Sply (Sphingosine-1-phosphate lyase)
- sr (stripe)
- stmA (stambha A)
- stnA (stoned A)
- Strn-Mlck (Stretchin-Mlck)
- Swg
- Tm2 (Tropomyosin 2)
- tmod (tropomodulin)
- twi (twist)
- Ubc87F (Ubiquitin conjugating enzyme 87F)
- Ubx (Ultrabithorax)
- ush (u-shaped)
- VAChT (Vesicular acetylcholine transporter)
- vg (vestigial)
- vtw (vertical wings)
- wap (wings apart)
- Wnt2 (Wnt oncogene analog 2)
- wupA (wings up A)
- YME1L (YME1 like ATPase)
- Zasp52 (Z band alternatively spliced PDZ-motif protein 52)
- Zasp66 (Z band alternatively spliced PDZ-motif protein 66)
- Zasp67 (Z band alternatively spliced PDZ-motif protein 67)

Phenotype: flight muscle cell
Any muscle cell (FBbt:00005074) that is part of some flight muscle (FBbt:00058881).
Identifier: FBbt:00003360
Parent terms: is a somatic muscle cell of mesothorax; is a trunk mesoderm derivative; part of flight muscle
Child terms with annotated genes: indirect flight muscle cell (117); muscle cell of flight control muscle (25)
